quaternary ammonium group transport
Mus musculus, Gene Ontology annotations

The directed movement into, out of or within a cell, or between cells, by means of some agent such as a transporter or pore of quaternary ammonium compounds, any compound that can be regarded as derived from ammonium hydroxide or an ammonium salt by replacement of all four hydrogen atoms of the NH4+ ion by organic groups.

Identifier: GO:0015697
Synonyms: quaternary amine transport; quaternary ammonium compound transport
Parent terms: is a nitrogen compound transport
Child terms with annotated genes: amino-acid betaine transport (14); thiamine pyrophosphate transmembrane transport (2); O-acyl-L-carnitine transmembrane transport (3)
Aspect: biological process
Evidence codes: IBA biological aspect of ancestor; IDA direct assay; IEA electronic annotation; ISO sequence orthology

Genes annotated directly (7):
- Slc22a1 (solute carrier family 22 (organic cation transporter), member 1): involved in, ISO; IEA
- Slc22a2 (solute carrier family 22 (organic cation transporter), member 2): involved in, ISO
- Slc22a21 (solute carrier family 22 (organic cation transporter), member 21): involved in, IBA; ISO
- Slc22a3 (solute carrier family 22 (organic cation transporter), member 3): acts upstream of or within, IDA PMID:10966924; ISO | involved in, ISO; IEA
- Slc22a4 (solute carrier family 22 (organic cation transporter), member 4): acts upstream of or within, IDA PMID:11010964 | involved in, IBA; ISO; IEA
- Slc22a5 (solute carrier family 22 (organic cation transporter), member 5): acts upstream of or within, IDA PMID:11010964 | involved in, IBA; ISO; IEA
- Slc22a8 (solute carrier family 22 (organic anion transporter), member 8): involved in, ISO

Further genes annotated to more specific terms (13):
- Slc16a9 (solute carrier family 16 (monocarboxylic acid transporters), member 9)
- Slc22a15 (solute carrier family 22 (organic anion/cation transporter), member 15)
- Slc22a16 (solute carrier family 22 (organic cation transporter), member 16)
- Slc25a19 (solute carrier family 25 (mitochondrial thiamine pyrophosphate carrier), member 19)
- Slc25a20 (solute carrier family 25 (mitochondrial carnitine/acylcarnitine translocase), member 20)
- Slc25a29 (solute carrier family 25 (mitochondrial carrier, palmitoylcarnitine transporter), member 29)
- Slc38a2 (solute carrier family 38, member 2)
- Slc44a4 (solute carrier family 44, member 4)
- Slc6a12 (solute carrier family 6 (neurotransmitter transporter, betaine/GABA), member 12)
- Slc6a14 (solute carrier family 6 (neurotransmitter transporter), member 14)
- Slc6a20a (solute carrier family 6 (neurotransmitter transporter), member 20A)
- Slc6a20b (solute carrier family 6 (neurotransmitter transporter), member 20B)
- Slc7a6 (solute carrier family 7 (cationic amino acid transporter, y+ system), member 6)
